Cell type: Lymphocyte, Breast, Breast Cancer
Species: Mus musculus
Database: CellMarker 2.0
Cell Ontology: CL:0000542
Papers: LSECtin on tumor-associated macrophages enhances breast cancer stemness via interaction with its receptor BTN3A3. Cell research 2019 (PMID 30858559) | Entinostat Decreases Immune Suppression to Promote Antitumor Responses in a HER2+ Breast Tumor Microenvironmen. Cancer immunology research 2022 (PMID 35201318)
Tissue: Breast
Condition: Breast Cancer

Marker genes (2):
- Cd3e (CD3 antigen, epsilon polypeptide): experiment (PMID 35201318)
- Ptprc (protein tyrosine phosphatase receptor type C): experiment (PMID 30858559)
